# medium-chain fatty acid-CoA ligase activity

Organism: Pseudomonas aeruginosa PAO1
Source: Gene Ontology annotations
Aspect: molecular function
Evidence codes: IBA biological aspect of ancestor

Catalysis of the reaction: a medium-chain fatty acid + ATP + CoA = a medium-chain fatty acyl-CoA + AMP + diphosphate. A medium-chain fatty acid has an aliphatic tail containing 6 to 12 carbons.

Genes annotated directly (1):
- PA2557 (AMP-binding protein): enables, IBA

Identifier: GO:0031956
Synonyms: medium-chain fatty-acid-CoA ligase activity; medium-chain-fatty-acid-CoA ligase activity
Parent terms: is a fatty acid-CoA ligase activity
